GO term: RNA polymerase I preinitiation complex assembly
Species: Nakaseomyces glabratus CBS 138
Database: Gene Ontology annotations
Description: The formation of a large multiprotein-DNA complex that self-assembles on gene promoter through the sequential recruitment of the general initiation factors that compose the preinitiation complex (PIC) (which includes including UBF, SL1, RRN3 and TBP in human). The PIC engages RNA polymerase I on its DNA template strand and sparks polymerization of the first few RNA nucleotides.
Identifier: GO:0001188
Synonyms: RNA polymerase I transcriptional preinitiation complex assembly
Parent terms: is a transcription preinitiation complex assembly; part of transcription initiation at RNA polymerase I promoter
Aspect: biological process
Evidence codes: IEA electronic annotation

Genes annotated directly (1):
- CAGL0D03410g: acts upstream of or within, IEA
